microRNA set: photoreceptor outer segment (GO:0001750)
Species: Rattus norvegicus
Database: miEAA, GO Annotations indirect mature

microRNAs (2):
- rno-miR-181d-3p
- rno-miR-290
